Organism: Homo sapiens
Source: miEAA, isomiRdb isomiRs mature

microRNAs (523):
hsa-let-7a-3p, hsa-let-7a-5p, hsa-let-7d-3p, hsa-let-7d-5p, hsa-let-7e-3p, hsa-let-7e-5p, hsa-let-7g-3p, hsa-let-7g-5p, hsa-miR-100-3p, hsa-miR-100-5p, hsa-miR-101-3p, hsa-miR-101-5p, hsa-miR-103a-3p, hsa-miR-105-3p, hsa-miR-105-5p, hsa-miR-106a-3p, hsa-miR-106a-5p, hsa-miR-10a-3p, hsa-miR-10a-5p, hsa-miR-10b-3p, hsa-miR-10b-5p, hsa-miR-1185-5p, hsa-miR-122-3p, hsa-miR-122-5p, hsa-miR-1225-3p,
hsa-miR-1225-5p, hsa-miR-1227-3p, hsa-miR-1227-5p, hsa-miR-1245b-3p, hsa-miR-1245b-5p, hsa-miR-1247-3p, hsa-miR-1247-5p, hsa-miR-1266-3p, hsa-miR-1266-5p, hsa-miR-1271-3p, hsa-miR-1271-5p, hsa-miR-1273h-3p, hsa-miR-1273h-5p, hsa-miR-1277-3p, hsa-miR-1277-5p, hsa-miR-128-3p, hsa-miR-1285-3p, hsa-miR-1285-5p, hsa-miR-1306-3p, hsa-miR-1306-5p, hsa-miR-130a-3p, hsa-miR-130a-5p, hsa-miR-133a-3p, hsa-miR-133a-5p, hsa-miR-136-3p,
hsa-miR-136-5p, hsa-miR-138-5p, hsa-miR-140-3p, hsa-miR-140-5p, hsa-miR-145-3p, hsa-miR-145-5p, hsa-miR-1468-3p, hsa-miR-1468-5p, hsa-miR-148a-3p, hsa-miR-148a-5p, hsa-miR-148b-3p, hsa-miR-148b-5p, hsa-miR-150-3p, hsa-miR-150-5p, hsa-miR-151a-3p, hsa-miR-151a-5p, hsa-miR-152-3p, hsa-miR-152-5p, hsa-miR-155-3p, hsa-miR-155-5p, hsa-miR-17-3p, hsa-miR-17-5p, hsa-miR-181a-3p, hsa-miR-181a-5p, hsa-miR-181b-3p,
hsa-miR-181b-5p, hsa-miR-181d-3p, hsa-miR-181d-5p, hsa-miR-183-3p, hsa-miR-183-5p, hsa-miR-186-3p, hsa-miR-186-5p, hsa-miR-187-3p, hsa-miR-187-5p, hsa-miR-18b-3p, hsa-miR-18b-5p, hsa-miR-191-3p, hsa-miR-191-5p, hsa-miR-1912-3p, hsa-miR-1912-5p, hsa-miR-193b-3p, hsa-miR-193b-5p, hsa-miR-196a-3p, hsa-miR-196a-5p, hsa-miR-197-3p, hsa-miR-197-5p, hsa-miR-199a-3p, hsa-miR-199a-5p, hsa-miR-199b-3p, hsa-miR-199b-5p,
hsa-miR-202-3p, hsa-miR-202-5p, hsa-miR-203b-3p, hsa-miR-203b-5p, hsa-miR-205-3p, hsa-miR-205-5p, hsa-miR-208b-3p, hsa-miR-208b-5p, hsa-miR-210-3p, hsa-miR-210-5p, hsa-miR-2115-3p, hsa-miR-2115-5p, hsa-miR-216a-3p, hsa-miR-216a-5p, hsa-miR-216b-3p, hsa-miR-216b-5p, hsa-miR-217-3p, hsa-miR-217-5p, hsa-miR-218-5p, hsa-miR-219b-3p, hsa-miR-219b-5p, hsa-miR-222-3p, hsa-miR-222-5p, hsa-miR-224-3p, hsa-miR-224-5p,
hsa-miR-2276-3p, hsa-miR-2276-5p, hsa-miR-2355-3p, hsa-miR-2355-5p, hsa-miR-23a-3p, hsa-miR-23a-5p, hsa-miR-23b-3p, hsa-miR-23b-5p, hsa-miR-24-3p, hsa-miR-2467-3p, hsa-miR-2467-5p, hsa-miR-2681-3p, hsa-miR-2681-5p, hsa-miR-27a-3p, hsa-miR-27a-5p, hsa-miR-27b-3p, hsa-miR-27b-5p, hsa-miR-28-3p, hsa-miR-28-5p, hsa-miR-296-3p, hsa-miR-296-5p, hsa-miR-299-3p, hsa-miR-299-5p, hsa-miR-29b-3p, hsa-miR-3065-3p,
hsa-miR-3065-5p, hsa-miR-3074-3p, hsa-miR-3074-5p, hsa-miR-30c-5p, hsa-miR-30e-3p, hsa-miR-30e-5p, hsa-miR-3117-3p, hsa-miR-3117-5p, hsa-miR-3124-3p, hsa-miR-3124-5p, hsa-miR-3129-3p, hsa-miR-3129-5p, hsa-miR-3136-3p, hsa-miR-3136-5p, hsa-miR-3144-3p, hsa-miR-3144-5p, hsa-miR-3145-3p, hsa-miR-3145-5p, hsa-miR-3150b-3p, hsa-miR-3150b-5p, hsa-miR-3152-3p, hsa-miR-3152-5p, hsa-miR-3157-3p, hsa-miR-3157-5p, hsa-miR-3158-3p,
hsa-miR-3158-5p, hsa-miR-3162-3p, hsa-miR-3162-5p, hsa-miR-3173-3p, hsa-miR-3173-5p, hsa-miR-3177-3p, hsa-miR-3177-5p, hsa-miR-3184-3p, hsa-miR-3184-5p, hsa-miR-3189-3p, hsa-miR-3189-5p, hsa-miR-3200-3p, hsa-miR-3200-5p, hsa-miR-323a-3p, hsa-miR-323a-5p, hsa-miR-324-3p, hsa-miR-324-5p, hsa-miR-328-3p, hsa-miR-328-5p, hsa-miR-329-3p, hsa-miR-329-5p, hsa-miR-338-3p, hsa-miR-338-5p, hsa-miR-339-3p, hsa-miR-339-5p,
hsa-miR-340-3p, hsa-miR-340-5p, hsa-miR-342-3p, hsa-miR-342-5p, hsa-miR-34c-3p, hsa-miR-34c-5p, hsa-miR-3664-3p, hsa-miR-3664-5p, hsa-miR-3667-3p, hsa-miR-3667-5p, hsa-miR-3679-3p, hsa-miR-3679-5p, hsa-miR-3681-3p, hsa-miR-3681-5p, hsa-miR-3688-3p, hsa-miR-3688-5p, hsa-miR-3691-3p, hsa-miR-3691-5p, hsa-miR-3692-3p, hsa-miR-3692-5p, hsa-miR-371a-3p, hsa-miR-371a-5p, hsa-miR-371b-3p, hsa-miR-371b-5p, hsa-miR-373-3p,
hsa-miR-373-5p, hsa-miR-376a-3p, hsa-miR-376a-5p, hsa-miR-376c-3p, hsa-miR-376c-5p, hsa-miR-377-3p, hsa-miR-377-5p, hsa-miR-379-3p, hsa-miR-379-5p, hsa-miR-382-3p, hsa-miR-382-5p, hsa-miR-383-3p, hsa-miR-383-5p, hsa-miR-3925-3p, hsa-miR-3925-5p, hsa-miR-3927-3p, hsa-miR-3927-5p, hsa-miR-3934-3p, hsa-miR-3934-5p, hsa-miR-3942-3p, hsa-miR-3942-5p, hsa-miR-3944-3p, hsa-miR-3944-5p, hsa-miR-411-3p, hsa-miR-411-5p,
hsa-miR-412-3p, hsa-miR-412-5p, hsa-miR-423-3p, hsa-miR-423-5p, hsa-miR-433-3p, hsa-miR-433-5p, hsa-miR-4423-3p, hsa-miR-4423-5p, hsa-miR-4433b-3p, hsa-miR-4433b-5p, hsa-miR-4446-3p, hsa-miR-4446-5p, hsa-miR-4474-3p, hsa-miR-4474-5p, hsa-miR-450a-5p, hsa-miR-4524a-3p, hsa-miR-4524a-5p, hsa-miR-4524b-3p, hsa-miR-4524b-5p, hsa-miR-455-3p, hsa-miR-455-5p, hsa-miR-4645-3p, hsa-miR-4645-5p, hsa-miR-4655-3p, hsa-miR-4655-5p,
hsa-miR-4659a-3p, hsa-miR-4659a-5p, hsa-miR-4659b-3p, hsa-miR-4659b-5p, hsa-miR-4670-3p, hsa-miR-4670-5p, hsa-miR-4671-3p, hsa-miR-4671-5p, hsa-miR-4676-3p, hsa-miR-4676-5p, hsa-miR-4687-3p, hsa-miR-4687-5p, hsa-miR-4699-3p, hsa-miR-4699-5p, hsa-miR-4703-3p, hsa-miR-4703-5p, hsa-miR-4711-3p, hsa-miR-4711-5p, hsa-miR-4714-3p, hsa-miR-4714-5p, hsa-miR-4716-3p, hsa-miR-4716-5p, hsa-miR-4735-3p, hsa-miR-4735-5p, hsa-miR-4738-3p,
hsa-miR-4738-5p, hsa-miR-4755-3p, hsa-miR-4755-5p, hsa-miR-4756-3p, hsa-miR-4756-5p, hsa-miR-4763-3p, hsa-miR-4763-5p, hsa-miR-4766-3p, hsa-miR-4766-5p, hsa-miR-4768-3p, hsa-miR-4768-5p, hsa-miR-4769-3p, hsa-miR-4769-5p, hsa-miR-4772-3p, hsa-miR-4772-5p, hsa-miR-4774-3p, hsa-miR-4774-5p, hsa-miR-4778-3p, hsa-miR-4778-5p, hsa-miR-4789-3p, hsa-miR-4789-5p, hsa-miR-4795-3p, hsa-miR-4795-5p, hsa-miR-4796-3p, hsa-miR-4796-5p,
hsa-miR-4802-3p, hsa-miR-4802-5p, hsa-miR-486-3p, hsa-miR-486-5p, hsa-miR-487a-3p, hsa-miR-487a-5p, hsa-miR-489-3p, hsa-miR-489-5p, hsa-miR-491-3p, hsa-miR-491-5p, hsa-miR-497-3p, hsa-miR-497-5p, hsa-miR-5000-3p, hsa-miR-5000-5p, hsa-miR-5009-3p, hsa-miR-5009-5p, hsa-miR-502-3p, hsa-miR-502-5p, hsa-miR-5089-3p, hsa-miR-5089-5p, hsa-miR-509-3p, hsa-miR-509-5p, hsa-miR-512-3p, hsa-miR-512-5p, hsa-miR-513b-3p,
hsa-miR-513b-5p, hsa-miR-513c-5p, hsa-miR-516b-5p, hsa-miR-517a-3p, hsa-miR-517c-3p, hsa-miR-518a-3p, hsa-miR-518a-5p, hsa-miR-518c-3p, hsa-miR-518c-5p, hsa-miR-518d-3p, hsa-miR-518f-3p, hsa-miR-518f-5p, hsa-miR-5197-3p, hsa-miR-5197-5p, hsa-miR-519a-3p, hsa-miR-519a-5p, hsa-miR-519c-3p, hsa-miR-520d-3p, hsa-miR-520d-5p, hsa-miR-520e-3p, hsa-miR-520e-5p, hsa-miR-526a-3p, hsa-miR-539-3p, hsa-miR-539-5p, hsa-miR-548a-3p,
hsa-miR-548a-5p, hsa-miR-548ad-3p, hsa-miR-548aj-3p, hsa-miR-548am-3p, hsa-miR-548aq-3p, hsa-miR-548aq-5p, hsa-miR-548ar-3p, hsa-miR-548az-3p, hsa-miR-548az-5p, hsa-miR-548b-3p, hsa-miR-548b-5p, hsa-miR-548bb-3p, hsa-miR-548bb-5p, hsa-miR-548c-3p, hsa-miR-548d-3p, hsa-miR-548d-5p, hsa-miR-548e-3p, hsa-miR-548e-5p, hsa-miR-548f-3p, hsa-miR-548f-5p, hsa-miR-548h-5p, hsa-miR-548j-3p, hsa-miR-548j-5p, hsa-miR-548o-3p, hsa-miR-548t-5p,
hsa-miR-548x-3p, hsa-miR-551b-3p, hsa-miR-551b-5p, hsa-miR-556-3p, hsa-miR-556-5p, hsa-miR-5580-3p, hsa-miR-5580-5p, hsa-miR-5582-3p, hsa-miR-5582-5p, hsa-miR-5583-3p, hsa-miR-5583-5p, hsa-miR-5584-3p, hsa-miR-5584-5p, hsa-miR-5585-3p, hsa-miR-5585-5p, hsa-miR-5586-3p, hsa-miR-5586-5p, hsa-miR-5590-3p, hsa-miR-5590-5p, hsa-miR-5591-3p, hsa-miR-5591-5p, hsa-miR-561-3p, hsa-miR-561-5p, hsa-miR-5699-3p, hsa-miR-5699-5p,
hsa-miR-570-3p, hsa-miR-574-3p, hsa-miR-574-5p, hsa-miR-580-3p, hsa-miR-580-5p, hsa-miR-584-3p, hsa-miR-584-5p, hsa-miR-589-3p, hsa-miR-589-5p, hsa-miR-590-3p, hsa-miR-590-5p, hsa-miR-597-3p, hsa-miR-597-5p, hsa-miR-598-3p, hsa-miR-598-5p, hsa-miR-615-3p, hsa-miR-615-5p, hsa-miR-624-3p, hsa-miR-624-5p, hsa-miR-627-3p, hsa-miR-627-5p, hsa-miR-629-3p, hsa-miR-629-5p, hsa-miR-642a-3p, hsa-miR-642a-5p,
hsa-miR-642b-3p, hsa-miR-642b-5p, hsa-miR-6503-3p, hsa-miR-6503-5p, hsa-miR-6507-3p, hsa-miR-6507-5p, hsa-miR-651-3p, hsa-miR-651-5p, hsa-miR-6511a-3p, hsa-miR-652-3p, hsa-miR-652-5p, hsa-miR-653-3p, hsa-miR-653-5p, hsa-miR-654-3p, hsa-miR-654-5p, hsa-miR-6715a-3p, hsa-miR-6715b-3p, hsa-miR-6715b-5p, hsa-miR-6718-5p, hsa-miR-6719-3p, hsa-miR-6734-3p, hsa-miR-6734-5p, hsa-miR-6737-3p, hsa-miR-6737-5p, hsa-miR-675-3p,
hsa-miR-675-5p, hsa-miR-6752-3p, hsa-miR-6752-5p, hsa-miR-6754-3p, hsa-miR-6754-5p, hsa-miR-676-3p, hsa-miR-676-5p, hsa-miR-6786-3p, hsa-miR-6786-5p, hsa-miR-6796-3p, hsa-miR-6796-5p, hsa-miR-6803-3p, hsa-miR-6803-5p, hsa-miR-6848-3p, hsa-miR-6848-5p, hsa-miR-6849-3p, hsa-miR-6849-5p, hsa-miR-6856-3p, hsa-miR-6856-5p, hsa-miR-7152-3p, hsa-miR-7152-5p, hsa-miR-7157-3p, hsa-miR-7157-5p, hsa-miR-767-3p, hsa-miR-767-5p,
hsa-miR-769-3p, hsa-miR-769-5p, hsa-miR-7848-3p, hsa-miR-7850-5p, hsa-miR-7854-3p, hsa-miR-873-3p, hsa-miR-873-5p, hsa-miR-876-3p, hsa-miR-876-5p, hsa-miR-887-3p, hsa-miR-887-5p, hsa-miR-888-3p, hsa-miR-888-5p, hsa-miR-889-3p, hsa-miR-889-5p, hsa-miR-891a-3p, hsa-miR-891a-5p, hsa-miR-9-3p, hsa-miR-9-5p, hsa-miR-95-3p, hsa-miR-95-5p, hsa-miR-99a-3p, hsa-miR-99a-5p

microRNA set: alternative DROSHA processing
